Human TREM2- CTRL vs TREM2+ CTRL TOP 50
Homo sapiens, Enrichr library Enrichr Users Contributed Lists 2020

Set type: gene lists contributed by users
Resource: https://maayanlab.cloud/Enrichr

Up-regulated or higher (49):
RANBP2, CX3CL1, TMEM132A, QPCTL, SYPL1, FTSJ1, ESRRA, TRAPPC6A, DNASE1L1, MAPK8IP2, RALA, ABHD5, SS18L2, ITGA3, SPRTN, YBX2, SPATA20, PPP5C, RALBP1, PSD, FKBP4, TSR3, CRY1, OSBPL7, HS3ST1,
HIVEP2, RPS20, ARF5, CYP51A1, USP28, RANBP9, ERBB4, CACNG3, ERCC1, RPAP3, RNF220, AGAP3, NDUFAB1, PDK2, BCAP29, STARD3NL, M6PR, UBR7, COX15, VPS13D, CAMK1G, XYLT2, INMT, RHBDD2

Down-regulated or lower (40):
ACSL5, ACTG1, BSCL2, CHN1, CPB2, DDAH2, DLGAP4, DPF3, EDC3, EIF3C, EIF3CL, EML2, FAM114A1, LBX2, LGALS3BP, MAP1S, MRFAP1, MRFAP1L1, MUC20, NCAPD3, NDUFV1, P2RX2, PARN, PI4KB, PRRT2,
RAB27A, RPSA, RPSA2, RTN4, SAXO4, SELENOP, SLC25A24, SLC5A9, SPATA6, SPOCK1, STAG3, TCF25, TRAK1, TREH, TXNRD1
